Kinase: EEF2K (eukaryotic elongation factor 2 kinase)
Species: Homo sapiens
Database: KEA3, PhosD.All library
Content: substrates predicted by PhosD

Predicted substrates (82):
ABL1, ARRB2, BRSK1, BRSK2, BTRC, CDK1, CDK18, CDK2, CDK20, CSNK2A1, CSNK2A2, EED, EEF2, EEF2K, EGFR, EIF5B, ELAVL1, EPM2A, FBXW11, FKBP5, FN1, FYN, G3BP1, GRK5, HIPK4,
HLCS, HNRNPD, HSP90AA1, HSP90AB1, LRRK2, LYN, MAP3K7, MAPK12, MAPK13, MAPK14, MAPK8, MAPK9, MAPKAPK2, MAPKAPK3, MAPKAPK5, MARK1, MARK2, MARK3, MARK4, MELK, MLH1, MTOR, NUAK1, NUAK2, NUP214,
NXF1, NXT1, NXT2, PASK, PPARGC1A, PRKAA1, PRKAA2, PRKACA, RAE1, RAF1, RBBP4, RBM48, RPS6KA1, RPS6KB1, RPS6KB2, RPTOR, SIK1, SIK2, SMG1, SNRK, SRC, SRPK2, STK11, SUPT16H, TARDBP,
TOMM34, TP53, TRPM7, ULK1, VCAM1, WDFY3, WDR77
